Gene list: PMC5140759-NIHMS819001-supplement-supp Dataset3.Xlsx-D GFPoe Vs CPEB1oe-Table S3d APA Events In CPEB1 Overpressing HFFs CPEB1
Species: Homo sapiens
Database: Enrichr library Rummagene transcription factors
Study: PMC5140759
Set type: gene sets mined from supplementary tables of open-access papers
Resource: https://rummagene.com/

Genes (407):
TOR1B, DCUN1D3, SYPL1, EPS15, STK24, GOLGB1, LEPROT, ATP2C1, H2AC8, HNRNPCL4, LASP1, TOLLIP, SNX1, ARID1A, ARPC2, TLCD3A, NFYA, ARHGAP32, CD44, APPBP2, PRNP, MYO10, CD2BP2, RPL13, CAPN7,
KDELR3, SRSF4, GPR107, TM7SF3, ARSK, HMGB3, PDCD6, SSR1, TMEM43, TP53RK, LPGAT1, POLH, CSDE1, SLC38A1, RPP14, SMAD3, WDR45, PBX1, FRMD4A, MED13, ANXA11, MCFD2, THEM4, SQSTM1, STAU1,
SERP1, TRIM27, CAMK2N1, RNF41, PDS5A, APLP2, LAMC1, EPG5, MYADM, RHOJ, MAT2A, AP3D1, RALBP1, CCNK, TBCC, TAX1BP1, WARS2, JDP2, COMMD5, CTSD, RAB11A, OAZ2, MAPKAP1, EIF2S3, LONP2,
OAZ1, SCARB2, ACTB, RPS27L, EI24, HNRNPAB, NAGA, DPP8, ANXA5, THBS1, SLC6A6, WDR1, HNRNPA2B1, TXNDC17, H2AC4, FNIP1, SH3PXD2A, GCNT1, AGO1, HNRNPCL2, TIAL1, STAMBP, STC2, MPZL1, SSR3,
GDE1, ISCA2, BOD1, NONO, DCTN4, GXYLT1, PCYOX1, NOMO2, CCNT2, FBXW2, PPP2CA, SERBP1, COL8A1, PLIN3, GPATCH4, GALNT2, CERK, LRRC28, GJA1, AKIRIN1, TRAPPC2L, ATP6V1G1, NF2, RPL23, ERGIC1,
TRIM44, NOMO1, BAG5, PTPRF, OXTR, MRFAP1L1, SIRPA, HSPH1, GNB1, DESI1, LRP10, M6PR, TBL2, CNOT7, CABLES1, CCT6A, GNG12, POLDIP3, CAV2, ATG7, ARL1, ZCCHC10, TBX3, MARCKSL1, GNA12,
YBX1, ZDHHC16, NCS1, TRIM32, SUMO3, DNAJA1, VAPB, RILPL1, GALNS, AMIGO3, TCTN3, DNM1L, RAP1GDS1, RFWD3, RAD23A, FAS, TMEM9, SLC25A17, ILF3, TMED10, TADA2B, STMN1, DDX3X, TLK1, MAP3K7,
RHBDD1, HADHB, PCYT1A, SH3BGRL, NFE2L1, SETD7, ZMAT2, LDHA, UBE2F, TMX4, AXL, NR3C1, RETREG2, ARMC8, MYO9B, ETF1, TIMM17A, ABI2, PARP14, MTHFD2, ADH5, TEAD1, ZDHHC9, PICALM, ARPC5,
TLE4, STT3A, ARIH1, XPR1, CD47, RAP2C, ATP6V1E1, WDR43, USF2, CNIH4, CXCL12, PEX19, SLC67A2, COL4A2, RAB22A, MRFAP1, JPT1, DDAH1, CENPO, MED21, MOXD1, PPP3CA, SAP30BP, SOCS5, RHOB,
KIF1C, B3GALT6, GDI1, COMMD9, CAPZB, NIPA1, GTPBP4, SYNGR1, UQCR11, CIAPIN1, ARL6IP5, FCHSD1, TIMP2, PDK1, SMAD4, ACOX1, KPNA4, AK1, PSMD7, GNAZ, CSNK1D, ASB8, TPI1, TMF1, MARCKS,
PPT1, PSEN1, STARD4, DAZAP1, P4HB, TIMP3, WSB2, HMOX2, NSD2, CAB39, LMAN2L, YPEL5, CMPK1, ATP2A2, APH1B, YME1L1, ARHGAP35, POLR3H, NFASC, PHB1, SLC71A2, PTTG1IP, CEP78, NDST1, SLC38A12,
ACTN1, OGT, ZC3H15, G3BP1, SLC20A1, INPP5A, SHMT2, MAP4, RBPJ, CORO1C, GPCPD1, ADNP, STX6, CREBZF, MAGI1, ZNF791, YY1, CD9, PGK1, FBXO28, HGSNAT, PKP4, WIPF1, NUP98, AP2B1,
SH3KBP1, TM2D3, H6PD, YRDC, AP3M1, TBC1D9B, PIGN, GDAP2, SDC1, ADI1, MKRN1, PEA15, ADSS2, FGF5, SLFN5, GGPS1, BMPR2, PRDX6, UQCR10, EIF2S3B, BOD1L2, MESD, TMX1, HNRNPCL1, HS6ST1,
PDCD2, SMURF2, PARVB, UBE2G1, SPOP, DYNLT1, DBNL, TSPAN3, SERPINE2, RPS6KA3, ACTN4, RBM28, APOL2, DCAF10, MKRN4P, UBL3, TRABD, ZFP36L1, COMMD2, FEZ2, CLTC, SDF4, TARS1, HNRNPC, XYLT2,
CCND1, SOD2, PARVA, CTDSPL2, ZKSCAN1, SPRED1, TSPAN6, VASP, ACP1, RUSC1, ETS2, ZFAND3, INTS7, NPLOC4, POLR3D, APOL1, CBLB, RUNX1, CAP1, MANF, NOMO3, USP47, H1-0, GSPT1, MMP14,
SEMA3A, RAB21, CCBE1, EPB41L1, COL6A3, TMBIM6, ISCU, IGFBP7, PDCD1LG2, SAR1B, CDC50A, BACE2, SRSF5, ANGPTL2, HYCC1, PDCD6IP, RHOA, UGGT1, RABEP1, STK16, PXDN, GPRC5A, STK10, SNIP1, SYNRG,
SIK2, NARF, UBXN4, RALB, ADAMTS1, TFAP2A, EIF4EBP2
